# Caaaap

Organism: Caenorhabditis elegans
Source: Alliance of Genome Resources curated wild-type expression

Embryonic cell of lineage Caaaap fuses into embryonic large hypodermal syncytium hyp7.

Genes expressed here (4):
- elt-3 (Transcription factor elt-3): (Nematoda Life Stage, immunohistochemistry) PMID:10191044
- ten-1 (EGF-like domain-containing protein;Teneurin-1;Tox-GHH domain-containing protein): (Nematoda Life Stage, in situ reporter) PMID:22938866
- pal-1 (Homeobox protein pal-1): (Nematoda Life Stage, immunohistochemistry) PMID:11133155
- lat-1 (Latrophilin-like protein 1): (Nematoda Life Stage, in situ reporter) PMID:22938866

Identifier: WBbt:0006319
Parent terms: is a embryonic cell; is a hyp7 precursor cell
